GO term: negative regulation of release of sequestered calcium ion into cytosol
Species: Rattus norvegicus
Database: Gene Ontology annotations
Description: Any process that stops, prevents, or reduces the frequency, rate or extent of the release into the cytosolic compartment of calcium ions sequestered in the endoplasmic reticulum or mitochondria.
Identifier: GO:0051280
Synonyms: down regulation of release of sequestered calcium ion into cytosol; down-regulation of release of sequestered calcium ion into cytosol; downregulation of release of sequestered calcium ion into cytosol; negative regulation of cytosolic release of sequestered calcium ion (Ca2+); negative regulation of cytosolic release of stored calcium ion (Ca2+); negative regulation of release of stored calcium ion (Ca2+) into cytosol
Parent terms: is a regulation of release of sequestered calcium ion into cytosol; is a negative regulation of calcium ion transmembrane transport
Regulates: negatively regulates release of sequestered calcium ion into cytosol
Child terms with annotated genes: negative regulation of ryanodine-sensitive calcium-release channel activity (3)
Aspect: biological process
Evidence codes: IDA direct assay; IMP mutant phenotype; ISO sequence orthology

Genes annotated directly (8):
- Gsto1 (glutathione S-transferase omega 1): involved in, ISO
- Tgfb2 (transforming growth factor, beta 2): involved in, IDA PMID:12876066
- Tgfb1 (transforming growth factor, beta 1): involved in, IDA PMID:12876066
- Trdn (triadin): involved in, IMP PMID:16176928
- Prkce (protein kinase C, epsilon): involved in, IMP (happens during negative regulation of apoptotic process) PMID:20383739
- Ntsr1 (neurotensin receptor 1): involved in, IMP PMID:12084713
- Fcrl5 (Fc receptor-like 5): acts upstream of or within, ISO
- Fkbp1b (FKBP prolyl isomerase 1B): involved in, ISO

Further genes annotated to more specific terms (3):
Calm1, Calm2, Calm3
